# astrocyte differentiation

Organism: Homo sapiens
Source: miEAA, miRPathDB GO Biological process mature

microRNAs (13):
- hsa-miR-1181
- hsa-miR-125b-5p
- hsa-miR-140-5p
- hsa-miR-146a-5p
- hsa-miR-181a-5p
- hsa-miR-199a-5p
- hsa-miR-203a-3p
- hsa-miR-223-3p
- hsa-miR-34c-5p
- hsa-miR-378a-3p
- hsa-miR-451a
- hsa-miR-452-5p
- hsa-miR-9-5p
